Organism: Homo sapiens
Source: DGIdb

Targets (5):
- BAZ2B (bromodomain adjacent to zinc finger domain 2B): DTC
- CYP3A4 (cytochrome P450 family 3 subfamily A member 4): DTC
- JUN (Jun proto-oncogene, AP-1 transcription factor subunit): DTC
- KDM4A (lysine demethylase 4A): DTC
- KDM4E (lysine demethylase 4E): DTC

Compound: NAFRONYL OXALATE
